Organism: Homo sapiens
Source: Harmonizome dataset HMDB Metabolites of Enzymes
Set type: metabolite
Association: protein-metabolite associations by manual literature curation
Measurement: association by literature curation

Genes (34):
P4HB LIPG MGLL MOGAT1 APOA5 PNPLA4 LIPF CETP APOB DGAT1 MOGAT2 APOC3 CPT1B LPL LIPC DGAT2 CPT2 PNLIPRP2 MTTP APOA4 MOGAT3 SLC27A1 PNPLA3 PNLIPRP1 PNLIP
PLB1 CES1 CD36 CPT1A LIPE APOE APOA1 CEL LIPA

Gene list: TG(20:3(5Z,8Z,11Z)/18:1(11Z)/18:2(9Z,12Z))
Link: http://www.hmdb.ca/metabolites/HMDB51034
